# synaptic membrane

Organism: Xenopus laevis
Source: Gene Ontology annotations
Aspect: cellular component
Evidence codes: IEA electronic annotation; ISS sequence or structural similarity

A specialized area of membrane on either the presynaptic or the postsynaptic side of a synapse, the junction between a nerve fiber of one neuron and another neuron or muscle fiber or glial cell.

Genes annotated directly (2):
- flrt3.S (fibronectin leucine rich transmembrane protein 3 S homeolog): located in, ISS
- srpx2.L (sushi-repeat containing protein X-linked 2 L homeolog): located in, ISS

Genes annotated directly: located in, IEA (20):
- adgrl1.L (adhesion G protein-coupled receptor L1 L homeolog)
- adgrl2.S (adhesion G protein-coupled receptor L2 S homeolog)
- grin1.L (glutamate ionotropic receptor NMDA type subunit 1 L homeolog)
- adgrl2.L (adhesion G protein-coupled receptor L2 L homeolog)
- lrrc4.S (leucine rich repeat containing 4 S homeolog)
- kcnk6.L (potassium channel, two pore domain subfamily K, member 6 L homeolog)
- chrnb2.S (cholinergic receptor nicotinic beta 2 subunit S homeolog)
- chrng.L (cholinergic receptor, nicotinic gamma L homeolog)
- kcnk1.S (potassium channel, two pore domain subfamily K, member 1 S homeolog)
- chrna4.L (cholinergic receptor, nicotinic alpha 4 L homeolog)
- chrna2.S (cholinergic receptor, nicotinic alpha 2 S homeolog)
- kcnk7.L (potassium channel, two pore domain subfamily K, member 7 L homeolog)
- chrna2.L (cholinergic receptor, nicotinic alpha 2 L homeolog)
- lrrc4c.L (leucine rich repeat containing 4C L homeolog)
- kcnk1.L (potassium channel, two pore domain subfamily K, member 1 L homeolog)
- kcnk6.S (potassium channel, two pore domain subfamily K, member 6 S homeolog)
- chrnb3.S (cholinergic receptor, nicotinic beta 3 S homeolog)
- chrna4.S (cholinergic receptor, nicotinic alpha 4 S homeolog)
- lrrc4.L (leucine rich repeat containing 4 L homeolog)
- chrnb3.L (cholinergic receptor, nicotinic beta 3 L homeolog)

Further genes annotated to more specific terms (142):
abhd17a.L, abhd17a.S, abhd17b.L, abhd17b.S, abhd17c.L, abhd17c.S, adam11.L, adcy8.L, adcy8.S, ank3.L, asic1.L, asic1.S, atad1.L, atad1.S, atp6ap2.L, atp6ap2.S, cacna1c.S, chrm1.L, chrm1.S, chrm2.L, chrm2.S, chrm3.L, chrm4.L, chrm4.S, chrm5.L,
chrm5.S, chrna1.2.L, chrna1.L, chrna1.S, chrna7.L, chrna7.S, chrnb1.L, chrnd.L, chrne.L, clstn2.S, clstn3.L, clstn3.S, dag1.L, dag1.S, dagla.L, dagla.S, dennd1a.S, dmd.1.L, dnaja3.L, dnaja3.S, elfn1.L, elfn1.S, elfn2.L, elfn2.S, faim2.L,
faim2.S, fmr1.L, fmr1.S, gabbr1.L, gabbr1.S, gabra2.L, gabra2.S, gabra5.L, gabra5.S, gabra6.S, gabrb1.L, gabrb2.L, gabrb3.L, gabrb3.S, gabrg2.L, gabrr2.L, gabrr2.S, glra2.L, glra2.S, glra3.L, glra3.S, glrb.L, glrb.S, gper1.L, gper1.S,
gphn.L, gphn.S, gpr158.L, gria1.L, gria1.S, gria2.L, gria3.L, gria4.L, grid2.S, grik2.L, grik2.S, grik4.S, grik5.S, grik5l.L, grik5l.S, grin1.S, grin2a.L, grin2a.S, grin2b.L, grin2b.S, grin2c.L, htr3a.L, htr3b.L, igsf21.L, itgb3.L,
kcnb1.S, kcnc1.S, kcnc2.S, kctd12.L, kctd12.S, kctd16.L, kctd8.S, lin7c.2.L, lin7c.L, lrfn3.L, lrfn3.S, lrrtm1.L, lrrtm1.S, lrrtm3.L, musk.S, nectin3.L, nectin3.S, nrxn2.L, nrxn2.S, pcdh8.2.L, pcdh8.2.S, pcdh8.L, pcdh8.S, pcdh8l.S, pi4k2a.L,
plppr4.L, plppr4.S, rapsn.L, rapsn.S, rph3a.S, shisa9.L, shisa9.S, slc5a7.L, syndig1.L, syndig1.S, syt7.L, tamalin.L, tamalin.S, tenm2.L, trpv1.L, trpv1.S, utrn.L

Identifier: GO:0097060
Parent terms: is a plasma membrane region; part of synapse
Child terms with annotated genes: dendritic spine membrane (9); presynaptic membrane (27); postsynaptic membrane (133); postsynaptic specialization membrane (22)
